Teratoma
Homo sapiens, Enrichr library Rare Diseases GeneRIF ARCHS4 Predictions

Set type: genes associated with a disease
Resource: https://www.ncbi.nlm.nih.gov/gene/about-generif

Genes (200):
ERF, SERPINH1, PRKDC, ARHGAP11A, TEAD2, HDGF, NSD1, RAD23B, EEF2, LARP1, IPO4, EPHB4, GTF3C1, GATAD2A, FUBP3, CNOT1, MCM4, GPR176, ANKRD52, SUPT6H, LMNB1, KIFC1, ICMT, PHRF1, FBXL19,
POLR2A, SNRNP200, EIF4H, PRRC2A, HDLBP, ABL1, PHF13, DAG1, MYBL2, TPM4, GPR107, RCC2, PTBP1, BCL9L, U2AF2, NCAPG2, ACIN1, IGF2BP1, PTK7, TRIM71, SEC61A1, STRN4, CCAR2, GCN1, BUB1B,
PODXL, SLC39A7, NACC1, PPRC1, DAZAP1, FZD7, WWC2, GANAB, VCL, NECTIN2, C13orf42, G3BP1, NDST1, SMPD4, HNRNPUL1, XPO1, LMNB2, WDR1, POU5F1, TRAF7, TPX2, CBX2, KDM3B, CHERP, ZC3H7B,
TEAD4, PCDH1, HMGA1, RFWD3, KDM5C, VARS1, COL18A1, FOXM1, VAV2, LSR, NUP153, HNRNPA3, TICRR, UPF1, TKT, SF3B3, PIP5K1A, UBTF, CDC42BPB, SERBP1, SEPHS1, UBA1, INCENP, IPO5, SENP3,
RANGAP1, DNMT3B, KDM1A, ESRP1, EIF3B, SELENON, DDB1, SFPQ, PRPF8, RRAS2, PRPF19, TCF3, HYOU1, PHC1, EIF3A, CLDN6, XPOT, ITGB5, HNRNPAB, SLC1A5, LRRK1, CDC25A, NUP205, SMARCD1, KHSRP,
ZDHHC5, DHX37, CARM1, SLC39A1, MLEC, HNRNPU, CHD4, LAMC1, CLIC4, WDR5, PLCB3, ZBTB12, ATXN2L, HUWE1, TENT5B, FSCN1, NT5DC2, HIRA, CAD, AHCY, SMARCC1, VRTN, AP3D1, HNRNPL, DCAF15,
CKAP5, BAG6, SZRD1, CTNNA1, IGF2BP3, EIF4G1, ILF3, UBFD1, NFE2L1, SSRP1, VCP, N4BP3, NCAPD2, PLCG1, PRKCSH, SPINDOC, MOGS, JPT2, CDCA5, CNOT3, FUS, KPNB1, POM121, ACTN4, NONO,
ETF1, PBX2, LIN28A, MYBBP1A, HCFC1, SHC1, DDX42, SREBF2, SMG5, IPO7, SLC7A1, CTNND1, CNOT12, NOP9, STK24, TCF20, TRIM28, GPC4, ZSCAN10, TAOK2, BCAR1, HNRNPM, EIF3C, TRRAP, LRRC59
